Organism: Homo sapiens
Source: DSigDB
Evidence: ChEMBL activity

Targets (2):
- RECQL (RecQ like helicase): Potency 28183.8 nM
- HPGD (15-hydroxyprostaglandin dehydrogenase): Potency 14125.4 nM

Compound: Rev 5901
